microRNA set: CGAGGAG
Species: Sus scrofa
Database: miEAA, miRBase Seed family mature

microRNAs (1):
ssc-miR-151-5p
